Organism: Homo sapiens
Source: Enrichr library Elsevier Pathway Collection
Set type: genes taking part in a curated pathway
Resource: http://www.transgene.ru/disease-pathways/

Genes (13):
CTNNB1 VEGFA KDR PDPK1 GSK3B VEGFD SRC VEGFC AKT1 FLT4 PTK2 FLT1 COL18A1

Set: VEGFR -> CTNNB Signaling
